# GOBP_INTESTINAL_STEM_CELL_HOMEOSTASIS

Organism: Mus musculus
Source: MSigDB 2026.2.Mm, GO biological process

intestinal stem cell homeostasis

Members (6):
- Lgr4 (leucine-rich repeat-containing G protein-coupled receptor 4)
- Lpcat3 (lysophosphatidylcholine acyltransferase 3)
- Nod2 (nucleotide-binding oligomerization domain containing 2)
- Pla2g10 (phospholipase A2, group X)
- Tmem63b (transmembrane protein 63b)
- Znhit1 (zinc finger, HIT domain containing 1)

Exact source: GO:0036335
